Organism: Rattus norvegicus
Source: Alliance of Genome Resources disease annotations
Evidence codes: IEA electronic annotation

Associated genes (2):
- Lalba (lactalbumin, alpha): marker via orthology, IEA based on LALBA (Hsa)
- Tgfa (transforming growth factor alpha): implicated via orthology, IEA based on TGFA (Hsa)

Further genes annotated to more specific terms (285):
Ccl2, Htra1, RT1-Bb, Bnip3, Tlr7, Tlr5, Ccl7, Rhoa, Il10rb, Trpv1, Igf1r, Il5, Fgf23, Muc2, B2m, Fas, Mthfr, Slc6a14, Cyp3a2, Lct, Rela, Agt, Tff1, Tnfsf15, Irf5,
Pon1, RT1-CE1, Tacr1, Cd40lg, Ccr3, Icos, Ano6, Cldn1, Fcgr3a, Pdgfb, Il2ra, Sell, Nfkbia, Mapk3, Nos2, Hmgb1, Mir155, Fga, Ptpn22, Alox12, Il10ra, Gpx1, Hfe, Ptger4, Cckbr,
Havcr1, Cat, Plau, Ntrk1, Alpi, Egf, Igf2, Rnd3, Tlr2, F13a1, Ccr1, Pcna, Faslg, Tpmt, Aqp7, Mir146a, Ulk1, Mpo, Gata3, Elane, Epb41, Vegfa, Col18a1, Apln, Rab11b,
Duox2, Ucn, Xbp1, Tnfaip3, Efs, RT1-CE16, Mif, Atg16l2, Vipr1, Atg16l1, Pth, Cyp24a1, Rab11a, Rhob, Kcnma1, Tacr2, Ntrk2, Gc, Ptgs2, Acsm3, Ephb2, RT1-Ha, RT1-Db2, Col1a1, Tlr4,
Hspa5, Lrrk2, Il10, Egfr, Ugt1a1, Mapk1, Ankzf1, Atp5f1d, Brinp3, Ccl26, Ang2, Col6a3, Becn1, Icam1, Il2, Tjp1, RT1-M2, Hspa4, Mmp9, Bcl2, Crhr2, Muc4, Stat3, Npsr1, Ifng,
Il17f, Ppargc1a, Atp5f1a, Ucn2, Fgf7, Plaur, Madcam1, Mmp1, Arpc1b, Klkb1, Gstm1, Trpa1, Hnmt, Slc6a4, Akt1, Tnf, Scnn1a, Esr2, Kdr, Fcgr2al1, Map3k7, Akp3, Pdgfrb, Pdzd2, Hamp,
Adam17, Muc17, Tlr1, Tlr6, Cxcr2, Si, Gstm2, Slc11a1, Pgf, Cxcr4, Nfil3, Mmp2, Il33, Apoa4, Cblif, Slc22a5, Npy, Il17a, Serpina1, Ocln, RT1-S3, Arrb1, Thbd, Parp1, Fut2,
Fcgr2a, Ca1, Hbegf, Cyp3a23-3a1, RT1-A2, Gstt1, Prf1, Anxa1, Retn, Msh2, Pdgfra, Epb41l3, Tnfrsf1b, Fgf10, H2-m10.6l, Tgfb1, Serpine1, Tac1, Foxp3, Rhoal1, Pon3, RT1-A1, Itga4, RT1-M10-ps4, Ager,
Hmox1, Vip, Gpx2, Cdkn1a, Map3k5, Mir21, Bpi, Il1b, Adipoq, Cd68, Atp4b, Mki67, Scnn1b, Ptafr, Mir375, Adrb2, Il18, Abcb1b, Mtrr, Hp, Cd14, Il1rn, Socs3, Mbl2, F2,
Ang, Cd40, Themis, Csf3, Gsr, Nos3, Trem1, Il23r, Epb41l2, Pik3c3, Epb41l1, Mst1, RT1-Db1, Bglap, Abcb1a, Chrna7, Bmp6, Chuk, Ikbkg, Il6, St6galnac1, Pikfyve, Btnl2, Arg1, Runx3,
Pbrm1, Tnfrsf1a, Cxcr3, Nod2, Ptgs1, Ikbkb, RT1-B, Nfe2l2, Selp, Ltf, Ptpn11, Ccl12, Il21r, RT1-CE14, Gnai2, Igtp, Il16, Irgm, Cyp3a9, Hpgd, Crp, Vcam1, Igfbp3, Hsf1, Cd163,
Mir31, Ccl20, Tlr9, Inava, Rhoc, Jak2, Adrb3, Tlr3, RT1-CE11, RT1-CE2

Disease: gastroenteritis
A gastrointestinal system infectious disease that involves inflammation of the lining of the stomach and small and large intestines, which is caused by viruses, bacteria, or parasites. Chemicals and drugs also cause gastroenteritis. The symptoms include diarrhea, loss of appetite, nausea, vomiting, cramps, and discomfort in the abdomen.
Identifier: DOID:2326
Synonyms: gastroenteritides; infectious colitis, enteritis and gastroenteritis
Parent terms: is a gastrointestinal system disease; is a Inflammation
Child terms with annotated genes: inflammatory bowel disease (247); mucositis (9); gastritis (29); eosinophilic gastroenteritis (2); diverticulitis (3); appendicitis (2); Enterocolitis (28); Enteritis (6)
